microRNA: miR-106a
Species: Homo sapiens
Database: miRecords validated targets

Validated targets (1):
- VEGFA (vascular endothelial growth factor A): PMID 18320040
